Organism: Homo sapiens
Source: Enrichr library Rummagene signatures
Set type: gene sets mined from supplementary tables of open-access papers
Resource: https://rummagene.com/

Labelled up (22):
ADAMTS3 AHSP CTSE CYP19A1 DACT1 DDIT4L DIPK2B DLC1 EGR3 FAM89A FOXQ1 HEPH HRH4 IL31RA L1CAM MAP7D2 MS4A4A MS4A4E NYX PLEKHG1 SEC14L3 SPAG6

Gene set: PMC8695320-mmc1.xlsx-Up-Gene
Study: PMC8695320
